translation initiation factor activity
Homo sapiens, miEAA, miRPathDB GO Molecular function mature

microRNAs (7):
- hsa-miR-888-5p
- hsa-miR-222-3p
- hsa-miR-21-5p
- hsa-miR-218-5p
- hsa-miR-4495
- hsa-miR-670-5p
- hsa-miR-16-5p
